Organism: Homo sapiens
Source: ChEA3 tissue library, colon
Content: genes co-expressed with the factor in samples of this tissue

Co-expressed genes (300):
RRM2, FANCI, RAD54L, CDC45, ZWINT, RFC5, RAD51, TSR1, RCC1, XRCC6, KNSTRN, NOLC1, NCAPH, DSCC1, LIG1, MND1, FEN1, PRIM1, MCM6, PCNA, SF3A3, UBE2T, INCENP, FANCG, RFC4,
RAD51AP1, CDCA8, NUCLEOLIN, TOMM5, EXO1, SART3, ARHGAP11A, MCM10, PAICS, BCCIP, TIMELESS, TIMCC, KIF23, CDK2, BUB1B, CCNA2, MKI67, SKA3, ATAD2, MELK, MTHFD1, ENOPH1, MAD2L1, PSMC3IP, TYMS,
NCAPG, CENPU, SASS6, RP11-22B23.1, PLK1, TRAIP, DHX15, CDC20, MRPS27, CPSF3, PES1, KIF20A, ZW10, CCNB2, GINS2, LRR1, KIFC1, MCM4, GRPEL1, DEPDC1, TROAP, MYO19, TICRR, GCSH, LYAR,
CDC6, PSMG1, ESPL1, DCAF13, PA2G4, PLK4, TRIP13, CEP55, NSUN2, TIPIN, PRPF40A, PRMT5, NME1, POP1, CENPQ, TK1, ORC1, CDCA3, TEDC2, CIP2A, HROB, PDCD11, CENPN, NCAPG2, WBP11,
HEATR1, NOP14, MCM3, CHAF1A, EBNA1BP2, NUFIP1, SUMO2, POLR3G, DLAT, OLA1, MCM5, DONSON, POLR1G, NEIL3, PINX1, USP10, PKMYT1, CDCA5, SAAL1, EXOSC9, POLA2, CTPS1, RFC3, NUSAP1, NAT10,
CCDC86, NOL11, MCMBP, HSPA9, UBE2C, EZH2, PPIH, CCNE2, NOL8, MTFR2, TCERG1, PFAS, TPX2, MCIDAS, NUDC, GTSE1, UHRF1, PBK, SMPD4, JPT2, CCT8, GEMIN4, EIF5A, PSMD12, MRPL19,
HASPIN, POLE2, NDC1, HNRNPC, TWNK, HNRNPR, LTV1, PRC1, TCOF1, BRIX1, ACTL6A, PHB1, NUDCD1, DEPDC1B, CLSPN, MCM2, MRPL3, TP73, GTPBP4, FARSB, CACYBP, KIF22, RRS1, RRP1, EME1,
NASP, XRCC4, POLD2, EIF4A1, CDC25A, SSBP1, MAGOHB, PUM3, CCDC51, CENPO, BUB3, SUV39H2, NDC80, RPP40, GPATCH4, SHCBP1, GLMN, PSMD2, AURKB, CDC7, SRRM1, CHAC2, DNMT1, DDX46, ASF1B,
MRTO4, DDX47, SSRP1, TTK, CHEK1, LRRC59, CNOT9, DCAF1, HMGB2, SERBP1, PPAT, DTL, CCT3, SUPT16H, BCL2L12, CCNB1, PPIL1, ACYP1, BLM, DDIAS, CDK1, TAF2, CCDC137, EEF1E1, MRPL50,
XTBD1, SNRPC, HJURP, BYSL, SPAG5, DNAJC11, UTP4, VARS1, CDCA2, NUP93, KIF2C, AASDHPPT, KPNB1, GART, TRMT10C, ORC5, SLF1, MRPS30, NCAPD3, ERI1, WDR4, BUB1, POLR2D, NUDT21, RPF2,
C1QBP, ANAPC7, PSMC4, IMP4, HNRNPM, GAL, TEX30, STIP1, MRPS2, SMARCE1, KIF4A, SNRPE, MYBBP1A, HSBP1, PIGW, FANCA, CDKN3, YARS2, PTTG1, PYCR1, SNRPA, NUP85, TRUB1, CKAP2L, RFWD3,
RP13-685P2.7, STIL, PSMB2, MCTS2, ABCF2, TMEM237, NUP188, G3BP1, EIF3B, TUBGCP3, CBX3, ALYREF, DIAPH3, IFT25, FKBP4, POLR1B, KIF18B, RRP15, CCT2, DCUN1D5, NOC2L, SGO1, MRPL58, TRMT6, CKS1B

Transcription factor: E2F8 (E2F transcription factor 8)
